# abnormality of the phalanges of the toes

Organism: Homo sapiens
Source: Harmonizome dataset HPO Gene-Disease Associations
Set type: phenotype
Association: gene-phenotype associations by mapping disease genes to disease phenotypes
Measurement: association by data aggregation

Genes (54):
ARID1B, BMP2, BMPR1B, BRCA2, BRIP1, CANT1, COL3A1, CREBBP, ERCC4, FANCA, FANCB, FANCC, FANCD2, FANCE, FANCF, FANCG, FANCI, FANCL, FANCM, FGFR1, FGFR2, FGFR3, FIG4, GDF5, GJB6,
GLI3, HOXD13, HPGD, HYLS1, IHH, KIF7, LMBR1, LMNA, NOG, NOTCH2, PALB2, PIGL, PSMB8, RAB23, RAD51C, RHBDF2, RIPK4, ROR2, SLCO2A1, SLX4, SMARCA2, SOX9, TP63, TRPV4, TWIST1,
WDR19, WNK1, WNT7A, ZMPSTE24

Link: http://compbio.charite.de/hpoweb/showterm?id=HP:0010161
